Organism: Macaca mulatta
Source: Gene Ontology annotations
Aspect: biological process
Evidence codes: IBA biological aspect of ancestor; IEA electronic annotation

Genes annotated directly (4):
- APOBEC2 (apolipoprotein B mRNA editing enzyme catalytic subunit 2): involved in, IBA; IEA
- RBM47 (RNA binding motif protein 47): involved in, IEA
- A1CF (APOBEC1 complementation factor): involved in, IEA
- APOBEC1 (apolipoprotein B mRNA editing enzyme catalytic subunit 1): involved in, IBA; IEA

Genes annotated directly: involved in, IBA (5):
- AICDA (activation induced cytidine deaminase)
- APOBEC3A (apolipoprotein B mRNA editing enzyme catalytic subunit 3A)
- APOBEC3B (apolipoprotein B mRNA editing enzyme catalytic subunit 3B)
- APOBEC3G (apolipoprotein B mRNA editing enzyme catalytic subunit 3G)
- APOBEC3H (apolipoprotein B mRNA editing enzyme catalytic subunit 3H)

GO term: cytidine to uridine editing
The conversion of a cytosine residue to uridine in an RNA molecule by deamination.
Identifier: GO:0016554
Parent terms: is a base conversion or substitution editing
